Transcription factor: Evx2 (even-skipped homeobox 2)
Species: Mus musculus
Database: DoRothEA, low-confidence levels D and E
Confidence scale: A (highest, curated) to E (lowest, predicted from motifs or co-expression)

Confidence E, positive mode of regulation (720):
1700010I14Rik, 1700113H08Rik, 2700049A03Rik, 4933402J07Rik, Aamp, Abca4, Abca7, Abca9, Abcb1a, Abcb1b, Abi3bp, Abtb3, Acad8, Acadm, Acsl6, Actb, Adam10, Adamts16, Adamts17, Adcy5, Adcy6, Adgb, Adgrg6, Adgrg7, Adgrl3,
Adgrv1, Adpgk, Adprh, Afap1l1, Aftph, Agl, Ahcyl2, Aim2, Airim, Ajuba, Ak6, Akap13, Akap19, Alas2, Aldh1a1, Aldh1a7, Alkal1, Allc, Ankrd37, Ano1, Ap1b1, Apba2, Aplf, Aplp2, Apod,
Aqp2, Aqp8, Araf, Arhgap11a, Arhgap18, Arhgap36, Arhgap42, Arhgef10, Arhgef18, Arhgef28, Asb12, Asic4, Asph, Atxn1, B3gat1, Bach2, Bag4, Bank1, Barhl1, BC035947, Bcas1, Bcr, Bend6, Blcap, Bmp7,
Bmpr1b, Bmx, Bnip5, Brd3, Brwd1, Btbd7, C1qtnf9, Cabs1, Cacna1d, Cacnb1, Cacng5, Capg, Casq1, Catsperb, Cblb, Ccar1, Ccdc120, Ccdc180, Ccdc186, Ccdc50, Ccdc54, Ccdc60, Ccdc73, Ccdc80, Ccdc82,
Ccl12, Ccl3, Ccl8, Ccnb1ip1, Ccnb3, Ccno, Ccpg1, Cd9, Cdc42bpa, Cdh13, Cdh17, Cdh2, Cdh7, Cdk19, Cecr2, Celf1, Celf2, Cenph, Cep192, Cep41, Cep76, Cer1, Cers5, Cfap45, Cfhr1,
Chek2, Chst10, Churc1, Ckmt1, Clasp1, Clasp2, Clec2m, Clec4d, Clint1, Clip1, Clk1, Clrn1, Cmip, Cnnm1, Cntn6, Cog4, Colec12, Colgalt2, Coq8a, Cpeb1, Cplane1, Cplx2, Cracdl, Crat, Crisp2,
Crnn, Cryga, Crygc, Csad, Csn1s1, Csnk1a1, Csnk2a1, Csrnp3, Cst7, Ctc1, Cyp2r1, Daam2, Dclre1c, Ddx11, Ddx42, Ddx52, Ddx60, Defb13, Dennd3, Dennd4c, Depdc1b, Dhx38, Dlc1, Dmrta2, Dnajc21,
Dock5, Dok1, Dppa5a, Drc7, Dusp11, Dync1i2, Dzank1, Ecm2, Edar, Edc4, Eef1g, Egflam, Eif2ak2, Eif2ak4, Eml6, Entrep3, Ermn, Etv1, Evl, Fam107b, Fam133b, Fam169a, Fam81b, Fancg, Fastkd5,
Fbxl4, Fbxo2, Fbxo30, Fchsd2, Fgd3, Fgd5, Fgf1, Fibcd1, Fntb, Frg2f1, Frmd4b, Fsaf1, Fscn3, Gas7, Gc, Gch1, Gemin6, Ghr, Ghrh, Gip, Gja4, Glra1, Glra2, Glrb, Gmfg,
Gnai1, Gnas, Gng8, Golga5, Gorab, Gosr2, Gpbp1l1, Gpm6a, Gpr143, Gpr151, Gpr183, Gpr87, Gprc5c, Grid1, Gsap, Gtpbp2, Gtpbp8, Guca1b, Gucy2c, H3c10, Hapln3, Hcrt, Heg1, Hemgn, Hesx1,
Hexim2, Hnf4a, Hnmt, Hoxa3, Hoxa9, Hoxd4, Hp, Hs3st3a1, Hs6st1, Htr1b, Ift88, Igdcc4, Igf2bp2, Il1b, Il23r, Ints7, Ipcef1, Ipo11, Irak2, Itga6, Itih5, Itprid2, Ivns1abp, Jmy, Kcnab1,
Kcnip2, Kcnmb3, Kcnt2, Kctd10, Kdg4, Kin, Kitl, Klhl31, Klre1, Klrh1, Klri1, Klri2, Knstrn, Krt10, Krt25, Krt36, Krt80, Lama2, Lamp1, Lamp2, Las1l, Lct, Ldlrap1, Lemd2, Lhfpl2,
Liat1, Lipm, Lix1, Lmbr1, Lnpep, Lrat, Lrba, Lrp2bp, Lrrc31, Lrrc63, Lrrk2, Luzp1, Lypd5, Lzts2, Macrod2, Map1b, Map2k7, Map3k21, Map4k2, Map4k4, Mapk10, Mc5r, Mef2c, Mepe, Mga,
Mia2, Mier3, Mms19, Mms22l, Mon1a, Mpz, Mrap2, Mrgbp, Mroh7, Mrps5, Ms4a4a, Msgn1, Mta2, Mtmr11, Muc4, Mul1, Myb, Mybbp1a, Myh7b, Myl3, Myom3, Nabp2, Nadk, Nagk, Napg,
Nat1, Nat2, Nat3, Nav2, Nbea, Nbl1, Ndnf, Ndufa13, Ndufaf7, Ndufb8, Neu3, Neurl1b, Nfasc, Nfia, Ngrn, Nkx2-1, Nmd3, Nop14, Nphp1, Nphp3, Nploc4, Nrk, Nsmce2, Ntrk2, Nudcd1,
Numb, Nxf2, Nxf7, Oaz3, Ocrl, Ogg1, Ogn, Ogt, Omg, Or10g7, Or10g9, Or10g9b, Or13a1, Or1j4, Or2t44, Or4s2, Or4s2b, Or51e2, Or52i2, Or52r1, Or52r1b, Or52r1c, Or5ac16, Or5ac17, Or5ac19,
Or5ac20, Or5af1, Or5af2, Or5bw2, Or5h17, Or5h18, Or5h19, Or5h22, Or5h23, Or5h25, Or5h26, Or5j3, Or6c65, Or6k4, Or6n1, Or8b3, Or8b3b, Or9e1, Or9i1, Or9i14, Or9i1b, Orc3, Palld, Palmd, Paqr3,
Pate2, Pbrm1, Pccb, Pcdh1, Pcdh8, Pcdha12, Pcdhb15, Pcmt1, Pdlim5, Pdzd2, Per3, Pfas, Pfdn4, Pfkfb1, Pgm2l1, Phgdh, Phip, Phkb, Phkg2, Phtf2, Pigt, Pin4, Pitx1, Piwil2, Pkd1l1,
Pkib, Plcb4, Plet1, Plscr5, Plxnc1, Pmch, Pmepa1, Polq, Pou5f1, Pou6f1, Ppef1, Ppip5k1, Ppm1j, Ppme1, Ppp4r3b, Prickle1, Prkch, Prl, Prm2, Prodh, Prss23, Prss56, Psap, Psd3, Ptdss1,
Ptp4a1, Ptpn12, Ptprn2, Ptprz1, Pts, Pttg1, Pyroxd1, Rab3gap1, Rad21, Rad51ap1, Rai14, Ralgapb, Rap1a, Rasal3, Rassf8, Rbm8a, Rbm8a2, Rbpms2, Rcan1, Rem2, Rep15, Rfx3, Rgs9, Rhoh, Rictor,
Rimkla, Rims2, Ripply1, Rnase6, Rnf10, Rnf128, Rnf19a, Rnf43, Rock1, Rp1, Rp1l1, Rpp21, Rprm, Rps25, Rslcan18, Rtn1, Rufy2, Rufy3, Rxfp1, Rxylt1, Sall4, Sarm1, Sash1, Sbsn, Scn11a,
Sco1, Sdad1, Sec31b, Sec63, Sel1l3, Sema6d, Septin6, Serpinb9, Serpinb9b, Serpinb9c, Serpinb9d, Serpinb9e, Serpinb9f, Serpinb9g, Serpinb9h, Setx, Sez6, Sez6l2, Sf3b3, Sgip1, Sgk1, Sgta, Sh3yl1, Slamf6, Slc12a1,
Slc16a14, Slc17a9, Slc18a1, Slc1a6, Slc20a2, Slc24a1, Slc25a24, Slc26a3, Slc27a2, Slc27a4, Slc30a10, Slc31a2, Slc35a3, Slc35b2, Slc3a1, Slc46a3, Slc4a5, Slc5a1, Slc7a13, Slc7a8, Slfn8, Slfn9, Slu7, Smim10l2a, Smim7,
Snai3, Snd1, Snrnp27, Sox6, Spag11b, Spata31, Spink2, Spmip8, Spocd1, Spock1, Spock3, Srm, Srp72, Ssu2, Ssxa1, Ssxb1, Ssxb10, Ssxb13, Ssxb2, Ssxb3, Ssxb5, Ssxb6, Ssxb8, Ssxb9, Stard3,
Stim1, Stk31, Sun1, Sun5, Svil, T, Tac2, Tacc2, Taco1, Taf10, Taf7l, Taf7l2, Taf9, Tafa1, Tagln3, Tas2r119, Tbc1d31, Tcaim, Tceal3, Tceal5, Tceal6, Tdrd7, Tenm4, Tent4a, Tes,
Tfdp2, Thap7, Thoc2, Thra, Thsd1, Thyn1, Tiam2, Tlk1, Tlr3, Tmem131l, Tmem163, Tmem170, Tmem182, Tmem184a, Tmem252, Tmem26, Tmem268, Tmem273, Tmem60, Tmem69, Tmem9, Tmprss15, Tnfrsf9, Tnpo1, Tob1,
Tox3, Tpcn1, Trappc3l, Trdmt1, Trdn, Trib3, Trim38, Triml2, Trpm8, Tsga13, Tssk6, Ttc21a, Ttll7, Ttn, Tut7, Txlna, Tyw5, Ubac2, Ube2c, Ube2h, Ubl3, Ubox5, Uggt2, Ugt8a, Unc80,
Uncx, Usp54, Usp6nl, Vnn1, Vps8, Vsig8, Vtn, Wdr48, Wfdc2, Whrn, Wipf2, Wnt5b, Xrn1, Yjefn3, Ykt6, Yme1l1, Ywhaz, Zbtb46, Zc3h13, Zc4h2, Zfhx3, Zfp202, Zfp239, Zfp341, Zfp59,
Zfp60, Zfp607a, Zfp607b, Zfp61, Zfp626, Zfp638, Zfp64, Zfp78, Zfp791, Zfp850, Zfp853, Zfp941, Zfyve28, Zic4, Zmpste24, Zmym1, Znhit3, Znrf3, Zp3, Zranb1
